PMC11651355-hcg-17-e004674-s001.pdf-20-NFIC_NFIC
Homo sapiens, Harmonizome dataset Rummagene Transcription Factor Associations 2026

Study: PMC11651355
Set type: transcription factor
Association: gene-transcription factor associations from automated text-mining of biomedical literature
Measurement: association by text-mining

Genes (29):
ZBTB20, TP53, SREBF2, EPAS1, RORC, SMARCA4, STAT5B, PPARA, RXRA, PPARG, JUN, FOXO3, FOXA2, TCF4, CEBPA, SREBF1, HNF4A, YAP1, PPARGC1A, HMG20A, NKX2-3, NFE2L2, MTDH, TFEB, ESR1,
ARID1A, HNF1A, PPARD, GLI1
